# sensory neuron axon guidance (GO:0097374)

Organism: Mus musculus
Source: miEAA, GO Annotations indirect mature

microRNAs (17):
- mmu-let-7b-5p
- mmu-miR-146a-5p
- mmu-miR-146b-5p
- mmu-miR-149-5p
- mmu-miR-1894-3p
- mmu-miR-200a-3p
- mmu-miR-23a-3p
- mmu-miR-23b-3p
- mmu-miR-24-3p
- mmu-miR-3082-5p
- mmu-miR-329-3p
- mmu-miR-362-3p
- mmu-miR-466f-3p
- mmu-miR-466i-3p
- mmu-miR-466l-3p
- mmu-miR-5122
- mmu-miR-700-3p
